Organism: Homo sapiens
Source: miEAA, MNDR precursor

microRNAs (141):
- hsa-mir-548a-1
- hsa-mir-320c-1
- hsa-mir-320b-1
- hsa-mir-125b-2
- hsa-mir-1285-2
- hsa-mir-378d-2
- hsa-mir-1233-2
- hsa-mir-519a-1
- hsa-mir-486-1
- hsa-mir-518a-2
- hsa-mir-26a-2
- hsa-mir-181b-1
- hsa-mir-1233-1
- hsa-mir-103b-1
- hsa-mir-181b-2
- hsa-mir-1285-1
- hsa-mir-16-1
- hsa-mir-196a-2
- hsa-mir-371a
- hsa-mir-124-2
- hsa-mir-9-3
- hsa-mir-1302-5
- hsa-mir-320b-2
- hsa-mir-1302-7
- hsa-mir-24-1
- hsa-mir-376a-2
- hsa-mir-512-2
- hsa-mir-194-2
- hsa-mir-376a-1
- hsa-mir-509-1
- hsa-mir-19b-2
- hsa-mir-128-2
- hsa-mir-138-2
- hsa-mir-550a-3
- hsa-mir-941-1
- hsa-mir-9-1
- hsa-mir-516b-1
- hsa-mir-521-1
- hsa-mir-1302-4
- hsa-mir-329-1
- hsa-mir-450a-2
- hsa-mir-514a-2
- hsa-mir-194-1
- hsa-mir-24-2
- hsa-mir-514a-3
- hsa-mir-548a-3
- hsa-mir-153-1
- hsa-mir-196a-1
- hsa-mir-515-1
- hsa-mir-135a-1
- hsa-mir-513a-2
- hsa-mir-3130-1
- hsa-mir-663a
- hsa-mir-550b-1
- hsa-mir-516a-2
- hsa-mir-516b-2
- hsa-mir-516a-1
- hsa-mir-3179-1
- hsa-mir-218-2
- hsa-mir-1302-2
- hsa-mir-512-1
- hsa-mir-19b-1
- hsa-mir-3130-2
- hsa-mir-1-1
- hsa-mir-7-1
- hsa-mir-941-4
- hsa-mir-1302-6
- hsa-mir-124-3
- hsa-mir-7-3
- hsa-mir-509-3
- hsa-mir-451a
- hsa-mir-1302-1
- hsa-mir-30c-1
- hsa-mir-548d-2
- hsa-mir-515-2
- hsa-mir-29b-2
- hsa-mir-320d-1
- hsa-mir-124-1
- hsa-mir-92a-2
- hsa-mir-518a-1
- hsa-mir-101-1
- hsa-mir-199a-2
- hsa-mir-548a-2
- hsa-mir-153-2
- hsa-mir-101-2
- hsa-mir-103a-1
- hsa-mir-151a
- hsa-mir-550b-2
- hsa-mir-1302-8
- hsa-let-7a-3
- hsa-mir-26a-1
- hsa-mir-519a-2
- hsa-mir-941-3
- hsa-mir-218-1
- hsa-mir-199a-1
- hsa-mir-3179-2
- hsa-mir-526a-1
- hsa-mir-548d-1
- hsa-mir-521-2
- hsa-mir-30c-2
- hsa-mir-133a-2
- hsa-mir-135a-2
- hsa-mir-7-2
- hsa-mir-29b-1
- hsa-mir-181a-1
- hsa-mir-509-2
- hsa-mir-103a-2
- hsa-mir-128-1
- hsa-mir-138-1
- hsa-mir-9-2
- hsa-mir-329-2
- hsa-mir-526a-2
- hsa-mir-203a
- hsa-mir-129-1
- hsa-let-7a-1
- hsa-mir-664a
- hsa-mir-450a-1
- hsa-mir-514a-1
- hsa-mir-103b-2
- hsa-mir-16-2
- hsa-mir-105-1
- hsa-mir-378d-1
- hsa-mir-320d-2
- hsa-mir-92a-1
- hsa-mir-105-2
- hsa-let-7a-2
- hsa-let-7f-1
- hsa-mir-550a-1
- hsa-let-7f-2
- hsa-mir-320c-2
- hsa-mir-125b-1
- hsa-mir-513a-1
- hsa-mir-133a-1
- hsa-mir-1302-3
- hsa-mir-1184-1
- hsa-mir-1-2
- hsa-mir-129-2
- hsa-mir-181a-2
- hsa-mir-550a-2
- hsa-mir-3179-3
- hsa-mir-1972-1

microRNA set: Vascular Diseases
